# mmu-miR-15a-3p

Organism: Mus musculus
Source: DIANA-TarBase v9

Targets supported by HITS-CLIP (23):
- Wnk1 (WNK lysine deficient protein kinase 1)
- Oga (O-GlcNAcase)
- Dennd1b (DENN domain containing 1B)
- Patl1 (protein associated with topoisomerase II homolog 1 (yeast))
- Il12rb2 (interleukin 12 receptor, beta 2)
- Bsg (basigin)
- Actr2 (actin related protein 2)
- Rab4b (RAB4B, member RAS oncogene family)
- Rock1 (Rho-associated coiled-coil containing protein kinase 1)
- Zfp280b (zinc finger protein 280B)
- Pde7a (phosphodiesterase 7A)
- Cdc42bpg (CDC42 binding protein kinase gamma)
- Bcl11b (B cell leukemia/lymphoma 11B)
- Gm21983
- Cct6a (chaperonin containing TCP1 subunit 6A)
- Npepps (aminopeptidase puromycin sensitive)
- Scd2 (stearoyl-Coenzyme A desaturase 2)
- Maml1 (mastermind like transcriptional coactivator 1)
- B230219D22Rik (RIKEN cDNA B230219D22 gene)
- Pml (promyelocytic leukemia)
- Morf4l2 (mortality factor 4 like 2)
- Bpnt2 (3'(2'), 5'-bisphosphate nucleotidase 2)
- E130308A19Rik (RIKEN cDNA E130308A19 gene)

Targets supported by HITS-CLIP, Microarrays (1):
Rab8b

Targets supported by Microarrays (282):
Abca3 Abhd4 Acat2 Acox1 Acsl5 Ak3 Ak4 Aldh6a1 Aldoc Alg9 Angpt1 Aoc3 Arf1 Arhgap1 Arhgef26 Atp10a AU018091 Axl B4galt4 B4gat1 Bcl2l1 Bdnf Bmp4 Bnip3 Brk1
Bst1 Btc C1s1 Calcrl Cap1 Cavin2 Ccnb2 Cd200 Cd99l2 Cdc40 Cdh10 Cdk16 Cenpk Chid1 Chtf8 Clca3a2 Cldn1 Cldn15 Cltb Cnn1 Cox19 Cpd Cpne3 Cpne8 Crygs
Ctla2a Ctla2b Ctnnd2 Cxcl10 Cxcl5 Cybb Cyp51 Cys1 Dag1 Ddx60 Dhcr24 Dhfr Dolk Dsel Dstyk Ece1 Edn1 Elovl1 Elovl6 Emd Epas1 Epha4 Ereg Erlin2 Eya1
Fads1 Fam13c Fam162a Fbln5 Fcgr4 Fgf10 Fgfbp1 Fgfr2 Fgl1 Flrt3 Foxm1 Frzb Fscn1 Fst Gbp3 Gltp Golm1 Grem1 Grin2a Gtsf1 Gyg1 H2ac4 Hadhb Has2 Herpud2
Hmmr Id3 Idi1 Ids Ifi205 Ifi27l2a Ifi44 Ifih1 Ifit1 Ifit2 Ifit3 Ifit3b Iigp1 Iigp1c Il18 Immp1l Inhbb Itfg1 Itga1 Itga3 Itgbl1 Kcnab1 Klhl13 Krt7 Krtap1-5
Lamtor5 Lclat1 Ldaf1 Leprot Lgals3bp Lpcat3 Lrrc27 Lrrn4 Lss Ly9 Man2a1 Map2k3 Map3k5 Mbnl3 Mboat1 Me3 Mfap5 Mgp Mgrn1 Mlana Mme Mmp10 Mmp13 Mmp3 Mmp8
Mpp7 Mpzl2 Ms4a4c Ms4a4d Ms4a6d Msmo1 Msrb1 Mvd Myo1c Myo6 Nampt Neil3 Nell2 Nf2 Nfatc3 Nherf2 Nod1 Npr3 Npy1r Nrxn1 Nsdhl Nt5dc2 Nucb1 Nuf2 Oas2
Oasl2 Omd Panx3 Papss2 Parp12 Parpbp Pcnx3 Pcyt1b Pdk1 Pdzk1ip1 Pfkl Phf11d Pigq Pkia Plac8 Plch1 Plekha3 Plxnb2 Pmvk Podxl Pole Pon2 Pramel12 Prg4 Prss23
Prss46 Psap Psrc1 Ptchd4 Ptdss1 Purb Pxk Rab11fip1 Rab5b Ranbp3l Rasl11a Rbm47 Rcn2 Rdh11 Rfc1 Rftn1 Rgl1 Rrm1 Rsad2 Rtn1 Rtp4 Scd1 Scrg1 Sema3e Serping1
Sgcd Siae Slc16a4 Slc25a1 Slc25a23 Slc35a4 Slc36a4 Slc41a2 Slc7a2 Slco1a5 Smim7 Smpd3 Spart Sppl2a Sprr1a Spta1 Stat1 Stat2 Stc1 Sumo3 Synpo Tax1bp3 Tbc1d2b Tdrkh Tek
Tex261 Tg Thrb Thsd7a Tifa Tkt Tlr3 Tlr7 Tmbim6 Tmem59 Tnfaip1 Tnfsf9 Tor1b Tpk1 Tram2 Trim25 Trim30a Trim30d Tubb4a Txnip Ube3b Upk3b Usp18 Vcan Vmn1r40
Vps45 Wasf2 Xaf1 Xpo6 Yif1a Zbtb8b Zfp804a

Targets supported by qCLASH (9):
Ago3, Ccna2, Ccnb1, Cep97, Eif2a, Fhip2a, Rasa1, Tmem158, Wdr6
